# positive regulation of G protein-coupled receptor internalization (GO:1904022)

Organism: Rattus norvegicus
Source: miEAA, GO Annotations indirect mature

microRNAs (1):
- rno-miR-195-5p
